Organism: Sulfolobus acidocaldarius DSM 639
Source: iModulonDB, dataset modulome
Method: independent component analysis of an RNA expression compendium
Expression variance explained: 1.01%

Member genes:
- Saci_0006 (SACI_RS00030): winged helix-turn-helix transcriptional regulator [Transcription]
- Saci_0128 (SACI_RS00605): stage II sporulation protein M
- Saci_0167 (SACI_RS00795): hypothetical protein
- Saci_0286 (SACI_RS01395): DedA family protein [Function unknown]
- moaA_1 (SACI_RS01445): PTO1314 family radical SAM protein [Inorganic ion transport and metabolism]
- Saci_0449 (SACI_RS02175): helix-turn-helix domain-containing protein [Intracellular trafficking, secretion, and vesicular transport]
- Saci_0464 (SACI_RS02250): hypothetical protein
- Saci_0503 (SACI_RS02420): hypothetical protein [Replication, recombination and repair]
- Saci_0538 (SACI_RS02570): hypothetical protein
- SACI_RS11800: hypothetical protein
- Saci_0724 (SACI_RS03450): hypothetical protein
- SACI_RS03460: hypothetical protein
- naiP (SACI_RS04230): MFS transporter [Carbohydrate transport and metabolism]
- SACI_RS11630: integrase [Function unknown]
- Saci_1055 (SACI_RS05040): metal-dependent hydrolase [Function unknown]
- cdhA_2 (SACI_RS05460): xanthine dehydrogenase family protein molybdopterin-binding subunit [Energy production and conversion]
- Saci_1217 (SACI_RS05800): hypothetical protein [Function unknown]
- abfR2 (SACI_RS05830): Lrs14 family biofilm regulator AbfR2 [Transcription]
- Saci_1231 (SACI_RS05870): hypothetical protein [Function unknown]
- Saci_1248 (SACI_RS05955): hypothetical protein
- Saci_1364 (SACI_RS06525): hypothetical protein
- SACI_RS06900: hypothetical protein [Replication, recombination and repair]
- Saci_1668 (SACI_RS07960): predicted periplasmic solute-binding protein
- Saci_1676 (SACI_RS08000): hypothetical protein [Post-translational modification, protein turnover,and chaperones]
- Saci_1737 (SACI_RS08300): Predicted periplasmic solute binding protein
- Saci_1753 (SACI_RS08380): hypothetical protein
- Saci_1801 (SACI_RS08625): hypothetical protein
- abaF_4 (SACI_RS08800): MFS transporter [Amino acid transport and metabolism]
- Saci_1868 (SACI_RS08985): hypothetical protein
- Saci_1918 (SACI_RS09240): FkbM family methyltransferase [Secondary metabolites biosynthesis, transport, and catabolism]
- Saci_1990 (SACI_RS09625): hypothetical protein
- SACI_RS11740: hypothetical protein
- SACI_RS11760: quinol oxidase subunit 2 [Energy production and conversion]
- Saci_2139 (SACI_RS10345): hypothetical protein [Function unknown]
- Saci_2170 (SACI_RS10495): thermopsin family protease [Amino acid transport and metabolism]
- Saci_2193 (SACI_RS10600): AbrB/MazE/SpoVT family DNA-binding domain-containing protein [Transcription]
- Saci_2356 (SACI_RS11910): hypothetical protein
- glmS (SACI_RS11435): glutamine--fructose-6-phosphate transaminase (isomerizing) [Cell wall/membrane/envelope biogenesis]

iModulon: heat-stress iModulon
Category: Stress Response
